Organism: Homo sapiens
Source: Harmonizome dataset DISEASES Text-mining Gene-Disease Association Evidence Scores 2025
Set type: disease
Association: gene-disease associations from automated text-mining of biomedical literature
Measurement: association by text-mining

Genes (17):
- MYCN (MYCN proto-oncogene, bHLH transcription factor)
- VIP (vasoactive intestinal peptide)
- CD99L2 (CD99 molecule like 2)
- MYOG (myogenin)
- CD99 (CD99 molecule (Xg blood group))
- IYD (iodotyrosine deiodinase)
- SYP (synaptophysin)
- EWSR1 (EWS RNA binding protein 1)
- HSD17B12 (hydroxysteroid 17-beta dehydrogenase 12)
- SS18 (SS18 subunit of BAF chromatin remodeling complex)
- DUOXA2 (dual oxidase maturation factor 2)
- MMP20 (matrix metallopeptidase 20)
- KIF15 (kinesin family member 15)
- DDX4 (DEAD-box helicase 4)
- MMP25 (matrix metallopeptidase 25)
- IL31RA (interleukin 31 receptor A)
- LMO1 (LIM domain only 1)

Set: Cervical neuroblastoma
